Organism: Homo sapiens
Source: ChEA3 tissue library, other lower GI
Content: genes co-expressed with the factor in samples of this tissue

Co-expressed genes (300):
MTND1P8, RPL23AP95, AC129492.1, CFL1P2, RP11-372E1.1, RP11-503N18.5, RPL21P106, RP5-874C20.8, ZEB2P1, RPSAP57, RPL36AP55, RP11-91A18.1, SPTLC1P3, AC009963.6, TBC1D3P1, OCM2, RP4-535B20.2, OCM, RP11-77G22.2, RPS27AP3, AC105402.2, RP11-27I1.6, BTF3P12, DDX11L16, AC005534.6,
AC013429.5, RPSAP18, RPS2P39, RPS26P28, AC115617.2, RPL12P19, BAK1P2, CTD-2270N23.1, RPL32P9, NMD3P2, RP11-290O12.1, CTC-340A15.1, RPSAP47, RP11-473O4.1, RP11-152C15.1, RPL31P12, MTATP8P2, OR1B1, RP11-333E13.2, KRT17P1, SS18L2P1, FAM231C, RP11-548K12.12, FAM231A, RP11-312J18.3,
CTB-147C22.3, CYP2AB1P, RP5-947P14.2, CHCHD2P9, RPS12P5, RP11-34P13.16, KRT8P13, UCP1, BPIFB2, AC005363.9, ANGPTL8, FABP3, GZMH, FETUB, AC098824.6, NEDD8-MDP1, RP11-204C16.4, RP11-289K10.1, FGFBP2, RPL3P12, RP11-522B15.1, NRADDP, DPPA2, HSP90AB6P, PCDHGA8,
MGAT5B, LRRC52, RP11-227H15.7, RP11-344H11.5, SERPINB11, BNIP3P42, RP11-119H12.1, PNMA6B, FAM194C, RAD51L3-RFFL, RPL7P47, DNAJC5G, C18orf63, AC009362.2, RP11-598D12.4, RP11-119F7.3, RP11-309P22.1, FTLP1, S1PR5, RPS11P7, RP13-198D9.4, POM121L14P, RPS15AP5, SPATA32, GZMM,
RPL7AP10, RP11-668G10.2, EIF4A1P4, RIPPLY2, AC078899.1, KRT8P44, RP11-461G12.2, ANP32BP1, YWHAZP2, RP11-134K1.2, PDE6G, AL121578.7, POU6F2, GPR3, RPL3P6, CTBP2P4, HIGD1C, RP3-375P9.2, RP11-395P16.1, CLEC20A, RP13-258O15.1, MYL6P5, KB-1205A7.1, GAPDHP69, RP11-229P13.27,
RP11-533F5.2, RPL12P37, RP11-137J7.3, CTU1, HSP90AB3P, RP11-631M6.2, VN1R12P, GAPDHP64, RP11-140L24.3, RP11-587D21.1, FNDC8, RP11-383G10.3, PRKCG, KRT18P61, PHLDA2, CCDC38, RP11-288C17.1, PRELID1P1, CCL26, RP11-535M15.2, HSPA8P8, TGM5, ETHE1, MFSD1P1, ZNF317,
PLPP7, MTRNR2L5, RPL30P3, SOCS5P5, GTF2IRD2P1, ARMC7, TCHH, SMIM1, TOE1, CNN2P1, RP11-64C12.3, RPL8P2, MRPL53P1, RP11-231C18.3, MTCYBP19, SUPT16HP1, TWF2, AC037459.4, RP11-624L12.1, ACTG1P1, PM20D1, SRGAP2D, RP11-218F4.2, LYPD3, CYREN,
ZNF749, CTD-2192J16.20, RP11-432F4.2, RP11-16E18.1, DDX10P1, SINHCAFP1, RPL10P1, AMD1P3, NODAL, RPL29P24, TMEM92, KRT8P12, S100P, NOP56P1, ZNF663P, RP11-165H4.2, RP11-302I18.1, EIF1AD, ADAM21, NDUFB4P11, LRRC37A9P, RPL18AP15, CTBP2P8, BAGE2, KLK7,
LDHC, ST20-MTHFS, GJA4, AC091493.1, ATP1B4, IRGM, RP11-544M22.13, OTUB2, CTD-3162L10.5, SUSD3, RP4-725G10.3, DCTPP1, RP11-507M3.1, RPL10P3, MYPN, CD207, ZFAND2B, AGTRAP, LPAR4, CCDC106, EIF1B, CHRNA1, RPS10P3, PSMD10P2, AC007041.2,
MTRNR2L3, BCL2L10, RP11-744D14.1, FTH1P10, RP11-475E11.9, DAZAP2P1, ELP5, KRT31, MNAT1, CTC-559E9.6, SLC7A5P2, TCN1, ANKRD33, ZNF20, KLHL34, NBR2, HOXD8, KRT18P50, RP11-168J18.6, SLC45A1, OR7E162P, STRN3, OR5D16, RPL22P22, ST3GAL4,
LRRC34P2, OR4H6P, OR4G2P, NLRP13, OR6C6, MEP1AP4, PCNPP3, RP11-552J9.6, OR9G2P, HMGB3P23, OR2H1, AC008984.7, CTC-458A3.1, RP11-291O7.1, RP4-792G4.3, CSN2, RPS26P43, RP11-1348G14.1, RHNO1, RP11-216N14.10, C19orf73, C19orf33, RPL7P26, OR14A16, CTC-209L16.1,
TSPAN32, RP11-290P14.2, DHDDS, PPEF1, IQUB, RPL3P1, IRX5, AP000357.4, BABAM2, CTA-313A17.2, RP11-647P12.2, S100A7A, RP11-77K12.1, B3GALNT2P1, PIGV, TACO1, IL17B, RP11-886H22.1, RP11-466F5.9, CTB-161M19.1, LETM2, RP11-354K4.1, SPTBN4, RP11-481H12.1, VSIG10L

Transcription factor: VSX1 (visual system homeobox 1)
